Organism: Aspergillus nidulans FGSC A4
Source: Gene Ontology annotations
Aspect: cellular component
Evidence codes: IBA biological aspect of ancestor; IEA electronic annotation; ISA sequence alignment; ISS sequence or structural similarity

Genes annotated directly (5):
- gpgA (protein gpgA): part of, IBA; ISS PMID:15944346
- sfaD (G protein subunit beta): part of, IBA; ISS PMID:10523303
- ANIA_03090 (guanine nucleotide-binding protein subunit alpha ganA): part of, IBA; IEA
- fadA: part of, IBA; IEA; ISA PMID:8895563
- ganB: part of, IBA; IEA

GO term: heterotrimeric G-protein complex
Any of a family of heterotrimeric GTP-binding and hydrolyzing proteins; they belong to a superfamily of GTPases that includes monomeric proteins such as EF-Tu and RAS. Heterotrimeric G-proteins consist of three subunits; the alpha subunit contains the guanine nucleotide binding site and possesses GTPase activity; the beta and gamma subunits are tightly associated and function as a beta-gamma heterodimer; extrinsic plasma membrane proteins (cytoplasmic face) that function as a complex to transduce signals from G protein-coupled receptors to an effector protein.
Identifier: GO:0005834
Parent terms: is a plasma membrane protein complex; is a GTPase complex; part of extrinsic component of cytoplasmic side of plasma membrane
